# Chronic Oral Candidiasis

Organism: Homo sapiens
Source: Harmonizome dataset DisGeNET Gene-Disease Associations
Set type: disease
Association: gene-disease associations curated from genetic association studies
Measurement: genetic association by data aggregation from genome-wide association and other genetic association studies

Genes (8):
CD3D, IL2RG, CD247, DCLRE1C, CD3E, ZAP70, STAT1, JAK3

Link: https://www.disgenet.org/browser/0/1/0/C4024599
